Organism: Caenorhabditis elegans
Source: Alliance of Genome Resources disease annotations
Evidence codes: IEA electronic annotation

Associated genes (1):
- tctn-1 (Tectonic domain-containing protein): implicated via orthology, IEA based on TCTN1 (Hsa)

Disease: Joubert syndrome 13
A Joubert syndrome that has material basis in homozygous or compound heterozygous mutation in the TCTN1 gene on chromosome 12q24.
Identifier: DOID:0110982
Synonyms: JBTS13
Parent terms: is a Joubert syndrome
